Regulator (lncRNA or gene): CEBPB (CCAAT enhancer binding protein beta)
Species: Homo sapiens
Database: LncTarD

Positively regulated targets (5):
- HAS2-AS1 (HAS2 antisense RNA 1): Pulmonary hypertension, interact with protein, cell proliferation(+);cell migration(+);inflammatory response(+); PMID 33777961
- LOC105374325 (uncharacterized LOC105374325): Focal segmental glomerulosclerosis, transcriptional regulation, apoptosis process(+); PMID 30389788
- NEAT1 (nuclear paraspeckle assembly transcript 1): Acute promyelocytic leukemia, transcriptional regulation, cell differentiation(+); PMID 29111326
- NTT (Noncoding transcript in T cells): Rheumatoid arthritis, transcriptional regulation, cell cycle(-);cell differentiation(+); PMID 30231487
- UCA1 (urothelial cancer associated 1): Urinary bladder cancer, transcriptional regulation, cell viability(+);cell growth(+);colony formation(+); PMID 30376994
